# PVU

Organism: Caenorhabditis elegans
Source: Alliance of Genome Resources curated wild-type expression

Neuron class of one male-specific interneuron, called PVPL in hermaphrodite.

Genes expressed here (1):
- pdf-1 (Pigment dispersing factor homolog pdf-1): (Nematoda Life Stage, in situ reporter) PMID:23143519

Identifier: WBbt:0007836
Parent terms: is a interneuron; is a male-specific anatomical entity
